Organism: Mus musculus
Source: TransmiR v3, ChIP-seq

Level 1: binding at a predicted promoter (4):
- mmu-mir-101c
- mmu-mir-1894
- mmu-mir-6236
- mmu-mir-692-3

Transcription factor: Top1 (topoisomerase (DNA) I)
